non-canonical Wnt signaling pathway
Caenorhabditis elegans, Gene Ontology annotations

A type of Wnt signaling pathway in which Wnt binding to its receptor on the surface of a target cell results in the by propagation of the molecular signals via effectors other than beta-catenin.

Identifier: GO:0035567
Synonyms: beta-catenin-independent Wnt receptor signaling pathway; non-canonical Wnt receptor signaling pathway; non-canonical Wnt receptor signalling pathway; non-canonical Wnt-activated signaling pathway
Parent terms: is a Wnt signaling pathway
Child terms with annotated genes: Wnt signaling pathway, regulating spindle positioning (7); Wnt signaling pathway, planar cell polarity pathway (2)
Aspect: biological process
Evidence codes: IBA biological aspect of ancestor

Genes annotated directly: involved in, IBA (4):
- sfrp-1 (NTR domain-containing protein;Secreted frizzled-related protein 1;Secreted frizzled-related protein 5-like)
- mom-5 (Protein mom-5)
- mig-1 (Frizzled-4)
- cfz-2 (Frizzled-2)

Further genes annotated to more specific terms (7):
- dsh-2 (DiSHevelled related)
- gsk-3 (Glycogen synthase kinase-3)
- kin-19 (Casein kinase I isoform alpha)
- mig-14 (Protein wntless homolog)
- mig-5 (Segment polarity protein dishevelled homolog mig-5)
- mom-1 (Protein-serine O-palmitoleoyltransferase porcupine)
- vang-1 (Vang-like protein)
